Organism: Homo sapiens
Source: PANTHER Pathway, Enrichment Map gene sets

Genes (22):
- CRH (corticotropin releasing hormone)
- CRHR1 (corticotropin releasing hormone receptor 1)
- CRHR2 (corticotropin releasing hormone receptor 2)
- GNA11 (G protein subunit alpha 11)
- GNA14 (G protein subunit alpha 14)
- GNAL (G protein subunit alpha L)
- GNAQ (G protein subunit alpha q)
- GNB1 (G protein subunit beta 1)
- GNB2 (G protein subunit beta 2)
- GNB3 (G protein subunit beta 3)
- GNB4 (G protein subunit beta 4)
- GNB5 (G protein subunit beta 5)
- GNG10 (G protein subunit gamma 10)
- GNG12 (G protein subunit gamma 12)
- GNG2 (G protein subunit gamma 2)
- GNG3 (G protein subunit gamma 3)
- GNG4 (G protein subunit gamma 4)
- GNG5 (G protein subunit gamma 5)
- GNG7 (G protein subunit gamma 7)
- GNG8 (G protein subunit gamma 8)
- GNGT2 (G protein subunit gamma transducin 2)
- POMC (proopiomelanocortin)

Pathway: Cortocotropin releasing factor receptor signaling pathway
Identifier: P04380
